microRNA set: GO0012507 er to golgi transport vesicle membrane
Species: Homo sapiens
Database: miEAA, miRWalk GO mature

microRNAs (57):
- hsa-let-7e-5p
- hsa-miR-1-3p
- hsa-miR-10a-5p
- hsa-miR-122-5p
- hsa-miR-124-3p
- hsa-miR-125b-5p
- hsa-miR-142-3p
- hsa-miR-148a-3p
- hsa-miR-148b-3p
- hsa-miR-149-5p
- hsa-miR-152-3p
- hsa-miR-155-5p
- hsa-miR-16-5p
- hsa-miR-181b-5p
- hsa-miR-183-5p
- hsa-miR-185-5p
- hsa-miR-186-5p
- hsa-miR-18a-3p
- hsa-miR-18a-5p
- hsa-miR-1909-5p
- hsa-miR-191-5p
- hsa-miR-192-5p
- hsa-miR-193b-3p
- hsa-miR-196a-5p
- hsa-miR-215-5p
- hsa-miR-222-3p
- hsa-miR-23b-3p
- hsa-miR-25-3p
- hsa-miR-26a-5p
- hsa-miR-26b-5p
- hsa-miR-28-5p
- hsa-miR-296-3p
- hsa-miR-30a-5p
- hsa-miR-30b-5p
- hsa-miR-320a-3p
- hsa-miR-324-5p
- hsa-miR-331-3p
- hsa-miR-335-5p
- hsa-miR-375-3p
- hsa-miR-378a-3p
- hsa-miR-378c
- hsa-miR-421
- hsa-miR-423-3p
- hsa-miR-423-5p
- hsa-miR-484
- hsa-miR-505-3p
- hsa-miR-605-5p
- hsa-miR-615-3p
- hsa-miR-652-3p
- hsa-miR-744-5p
- hsa-miR-877-5p
- hsa-miR-9-5p
- hsa-miR-92a-3p
- hsa-miR-93-3p
- hsa-miR-93-5p
- hsa-miR-98-5p
- hsa-miR-99a-5p
